YY1 H1-hESC hg19
Homo sapiens, Enrichr library ENCODE TF ChIP-seq 2015

Set type: target genes near binding peaks of a transcription factor in ChIP experiments
Resource: http://genome.ucsc.edu/ENCODE/downloads.html

Genes (1595):
AAGAB, AARD, AARS2, ABHD1, ABHD12, ABI2, ABLIM3, ABRAXAS2, ABT1, ACBD3, ACBD5, ACBD7, ACCS, ACOX3, ACP2, ACTL6A, ACTR3, ADAMTS15, ADAT2, ADCK1, ADGRV1, ADH5, ADHFE1, ADO, ADPGK,
ADPRS, ADRA2B, ADSL, AEBP2, AFG2B, AFMID, AFTPH, AGBL3, AGFG1, AGPS, AHCYL1, AKAP10, AKAP9, AKR1B1, ALDH1B1, ALDH2, ALG2, ALG9, ALKBH4, ALX4, ALYREF, AMACR, AMBP, AMN1, AMOTL1,
AMOTL2, ANAPC11, ANAPC2, ANXA2P2, AP1B1, AP1M1, AP1M2, AP2M1, AP3B1, AP3M1, AP5M1, AP5S1, APBA3, APOOL, AQR, ARF1, ARFGEF1, ARFGEF2, ARFIP2, ARGLU1, ARHGEF39, ARMC3, ARMCX4, ARPP19, ARSK,
ARV1, ASB1, ASH1L, ASTE1, ATE1, ATG16L2, ATG4D, ATL2, ATN1, ATP13A1, ATP5F1A, ATP5F1C, ATP5F1E, ATP5IF1, ATP5ME, ATP5PO, ATP6AP1, ATP6V0B, ATP6V0D1, ATP6V1G1, ATP9B, ATXN1L, AUNIP, B3GLCT, B4GALT4,
BACE1, BAG4, BBS1, BBS4, BCAS2, BCAT2, BCCIP, BCL11A, BCLAF1, BET1, BET1L, BEX3, BFAR, BIRC5, BIVM, BKGD, BMS1P4, BPGM, BPHL, BPNT1, BRK1, BSDC1, BTAF1, BTBD2, BTBD3,
BTBD7, BTF3, BTG1, BYSL, C11orf58, C11orf68, C11orf71, C12orf43, C18ORF21, C19orf53, C1orf52, C1QTNF6, C22orf42, C2CD5, C2orf69, C3orf38, C6orf52, C7orf25, C8orf44, C8orf44-SGK3, C8orf76, CABYR, CACYBP, CALB1, CALR,
CALR3, CAND2, CAPZA1, CARD8, CARNMT1, CARS1, CASC2, CASC3, CASZ1, CATSPERG, CCAR2, CCDC121, CCDC126, CCDC13, CCDC138, CCDC150, CCDC167, CCDC169, CCDC169-SOHLH2, CCDC175, CCDC180, CCDC25, CCDC28A, CCDC51, CCDC6,
CCDC69, CCDC71, CCDC71L, CCDC86, CCDC88A, CCM2, CCN2, CCNK, CCP110, CCT3, CCT6B, CCT8, CD46, CDC23, CDC42EP3, CDK10, CDK5RAP1, CDK5RAP2, CDK5RAP3, CDKL3, CDKN1B, CDT1, CENATAC, CENPL, CENPU,
CEP295, CEP350, CEP72, CER1, CERS5, CFAP20, CFAP20DC, CFAP210, CFAP410, CFAP65, CFAP91, CFL1, CGB1, CGRRF1, CHCHD1, CHCHD10, CHCHD4, CHCHD5, CHD2, CHD4, CHEK2, CHMP1B, CHN1, CHSY1, CHTF8,
CIAO1, CIAO3, CIAPIN1, CIBAR1-DT, CILK1, CIRSR, CLCN4, CLCN7, CLDN6, CLEC16A, CLN3, CLNS1A, CLP1, CLPSL2, CLTC, CLYBL, CNIH4, CNN2, CNNM2, CNNM3, COA6, COA7, COG2, COIL, COMMD1,
COMMD4, COMT, COMTD1, COPS4, COPS7A, COPS7B, COQ5, CORO1B, COX16, COX8A, CPD, CPNE4, CPSF7, CRACR2A, CRADD, CRAMP1, CRBN, CRK, CRKL, CRLS1, CRTC2, CSNK2A1, CSRNP2, CSRNP3, CSTF2,
CSTF3, CTDSPL2, CTSH, CUL3, CWC22, CWC25, CXXC4, CYB5B, CYREN, DAB1, DAPK1, DARS2, DCAF10, DCAF12, DCP1A, DCTN3, DCTN6, DDRGK1, DDX20, DDX23, DDX3X, DDX46, DDX47, DDX50, DDX51,
DDX52, DDX55, DEDD, DEF8, DEPDC1, DEPDC7, DESI2, DET1, DGAT1, DHDH, DHX33, DHX35, DHX8, DIP2B, DMAP1, DNAAF5, DNAJA1, DNAJA2, DNAJA3, DNAJB9, DNAJC10, DNAJC18, DNALI1, DNPH1, DOCK1,
DOLK, DOLPP1, DPF3, DPH1, DPH3, DPM3, DPP8, DPP9, DPPA4, DR1, DSG2, DSP, DSTYK, DTX3L, DYNC2H1, DZIP3, E2F3, E2F4, E2F6, E4F1, EBP, ECH1, ECHS1, ECI1, EDAR,
EDF1, EEF1AKMT2, EEF2KMT, EFHB, EID3, EIF1AD, EIF2B3, EIF2S3, EIF3D, EIF3G, EIF3I, EIF4E2, EIF5, EIF5A, ELF3, ELOVL6, ELP3, EMC1, EMC10, EMC2, ENDOD1, ENGASE, ENTREP3, EPS15L1, EPS8,
ERAL1, ERBB2, ERCC5, ERI2, ERICH6, ERMARD, ETHE1, EXD2, EXD3, EXOC5, EXOSC1, EXOSC2, EXOSC3, EXOSC4, EXOSC7, F2RL1, FABP5P3, FAF1, FAM120AOS, FAM13A, FAM234B, FAM241B, FAM3A, FAM86C1P, FAM86DP,
FAM86EP, FAM86FP, FAM86HP, FAN1, FARSA, FASN, FASTKD1, FASTKD5, FBXL2, FBXO21, FBXO22, FBXO27, FBXO31, FBXO34, FBXO4, FBXW5, FBXW9, FCHO2, FDPS, FDX1, FEN1, FGF14-IT1, FHAD1, FHIP1B, FHIT,
FIBP, FKRP, FLJ13224, FNDC3A, FNTA, FOXJ1, FPGT, FPGT-TNNI3K, FSAF1, G2E3, GABARAPL2, GAD2, GALM, GATB, GATC, GATD1, GCN1, GDAP1L1, GDI2, GEMIN4, GEMIN7, GFER, GFM1, GFM2, GGA2,
GGCX, GINS1, GIPC2, GIT2, GLIPR1L2, GLOD4, GLP1R, GLRX3, GLT8D1, GNAL, GNB2, GNG10, GNPAT, GNPTG, GON7, GOSR1, GOT2, GPATCH4, GPKOW, GPR160, GPS2, GPSM2, GRB14, GSPT2, GSTCD,
GSTM1, GTF2A1, GTF2H1, GTF3C4, GTPBP10, GUSB, GUSBP1, H1-4, H2AC17, H2AZ1, H3C1, H4C16, H4C2, H4C9, HACD2, HACE1, HADHA, HADHB, HARS2, HASPIN, HAT1, HAUS1, HAUS4, HAUS5, HBP1,
HDAC1, HECTD3, HERC3, HERPUD2, HIGD2B, HIPK1, HMGXB3, HNRNPA1L2, HNRNPAB, HNRNPH1, HP1BP3, HPF1, HPS6, HSD17B10, HSD17B12, HSD17B4, HSF1, HSPA4L, HSPE1, HSPE1-MOB4, HTATSF1, HTT, HUS1, IARS2, IDH3G,
IFNAR1, IFT56, IGHMBP2, IK, ILF2, ILF3, IMP3, IMPACT, ING3, INPP5A, INPP5B, INTS1, INTS10, INTS5, INTS9, INTU, IPO11, IPO7, IQCC, IQCH, IRAG1-AS1, IRF2, ISOC1, ITCH, ITFG1,
ITGA1, ITPR1, ITSN2, IWS1, JAKMIP2, JMJD7, JMJD7-PLA2G4B, KANSL3, KAT2A, KAT2B, KAT6A, KAT6B, KAT8, KATNBL1, KBTBD3, KBTBD4, KBTBD8, KCND3, KCTD5, KDELR2, KDM2A, KDM5B, KDM8, KIAA0040, KIAA1586,
KIF16B, KIF22, KIF9, KIN, KLC1, KLHL18, KLHL20, KNL1, KPNB1, KRAS, KRI1, KRR1, KRT19, KRT8, KTI12, KXD1, KYAT1, L3MBTL2, LAMP1, LAMTOR1, LAMTOR2, LARS1, LARS2, LATS2, LDAH,
LENG1, LEPROTL1, LETMD1, LGALS8-AS1, LHPP, LIG4, LIN7C, LINC00526, LINC01816, LIX1, LMAN2L, LMBRD2, LMNB2, LMTK2, LNX1, LOC100125556, LOC100128398, LOC100129138, LOC100129917, LOC100130155, LOC100130691, LOC100131067, LOC100190940, LOC100287015, LOC100288069,
LOC100288428, LOC100289341, LOC100293516, LOC100302401, LOC100379224, LOC100499484, LOC100505549, LOC100505676, LOC100505687, LOC100506083, LOC100506233, LOC100506649, LOC100506874, LOC100616668, LOC100652846, LOC145783, LOC150776, LOC152217, LOC170425, LOC221442, LOC253039, LOC254100, LOC255512, LOC283050, LOC284385,
LOC284408, LOC285456, LOC340037, LOC389705, LOC391322, LOC400752, LOC401397, LOC402160, LOC440288, LOC550643, LOC641467, LOC643770, LOC645206, LOC728613, LOC728739, LOC729156, LOC729966, LOC81691, LOC84931, LOC93622, LONP2, LOXL1, LPCAT3, LRAT, LRCH3,
LRGUK, LRIG1, LRIG2, LRRC27, LRRC36, LRRC41, LRRC47, LRRC73, LRRC75B, LRRIQ3, LRSAM1, LSG1, LSM1, LSM10, LSM11, LTBR, LTO1, LUC7L3, LURAP1L, LYPLA2, LYSMD1, MACIR, MAEA, MALSU1, MAML1,
MAN2B1, MANBAL, MAP1LC3B, MAP1S, MAP2K5, MAP3K4, MAP4, MAP4K3, MAPK6, MARCHF6, MARCHF7, MARCKSL1, MARK3, MAU2, MBIP, MCCC1, MCEE, MCM2, MCM4, MCPH1, MDM2, MDP1, MED1, MED12L, MED15,
MED16, MED28, MED4, MED9, MEST, METTL1, METTL22, METTL25, METTL2A, METTL2B, METTL3, MFN1, MIEF1, MIER2, MIGA1, MIOS, MIPEP, MIR1469, MIR1538, MIR1915HG, MIR3917, MIR4442, MIR4453HG, MIR4707, MIR611,
MIR632, MIR9-2HG, MIS18A, MISO1, MKX, MLF2, MMAA, MMACHC, MNAT1, MOCOS, MON2, MORC4, MORN1, MPHOSPH10, MPHOSPH6, MPI, MPV17, MRM2, MRM3, MRNIP, MRPL10, MRPL11, MRPL12, MRPL15, MRPL18,
MRPL19, MRPL21, MRPL22, MRPL28, MRPL30, MRPL32, MRPL34, MRPL39, MRPL40, MRPL42, MRPL44, MRPL46, MRPL52, MRPS10, MRPS11, MRPS14, MRPS15, MRPS16, MRPS2, MRPS21, MRPS24, MRPS27, MRPS28, MRPS31, MRTO4,
MSANTD2, MTARC2, MTCH1, MTERF4, MTIF2, MTMR1, MTMR8, MTRES1, MXD3, MXI1, MYO5C, N4BP1, NAA20, NAALAD2, NACC1, NADK2, NAPB, NAT10, NAT9, NAXD, NBEA, NBPF10, NCAM1, NCAPH2, NCBP2,
NCBP3, NCK1, NCOA5, NDOR1, NDRG3, NDST3, NDUFA1, NDUFA10, NDUFA13, NDUFA2, NDUFA3, NDUFA9, NDUFAB1, NDUFAF1, NDUFAF6, NDUFB10, NDUFB5, NDUFB7, NDUFS3, NDUFS6, NDUFV3, NECAP1, NEK11, NELFCD, NEMP1,
NET1, NEURL2, NF1, NFATC2IP, NFS1, NFYB, NHLRC1, NIP7, NIPSNAP2, NISCH, NLE1, NME1, NME1-NME2, NOB1, NOC4L, NOD1, NOL10, NOL11, NOL12, NOLC1, NOP14, NOPCHAP1, NOTCH2NLA, NPLOC4, NPM3,
NPY1R, NRCAM, NRM, NSMCE1, NUBP1, NUBPL, NUCB1, NUDT13, NUDT16L2P, NUDT21, NUFIP1, NUFIP2, NUP107, NUP133, NUP153, NUP188, NUP54, NUP88, OGT, OIP5-AS1, OMA1, OPA1, ORC1, ORC3, OSBPL11,
OSGIN2, OSTC, OTUD3, OTULINL, P4HA1, PACC1, PAK4, PARL, PARP4, PCDH7, PCDHB2, PCDHGA11, PCMTD1, PCNA, PCNP, PCNX1, PCP4, PCSK5, PCYOX1L, PDCD5, PDE12, PDE4A, PDE8A, PDIA3, PDPK1,
PDS5A, PDS5B, PDZRN3, PES1, PET117, PEX12, PEX16, PEX19, PEX26, PEX5L, PFDN1, PFDN5, PGAM1, PGBD1, PGS1, PHACTR4, PHOSPHO2, PHOSPHO2-KLHL23, PIAS3, PICK1, PIERCE1, PIGA, PIK3C3, PIN4, PINX1,
PIP4K2B, PIP4K2C, PKD1L2, PKN3, PLA2G6, PLAAT3, PLD3, PLEKHA8, PLEKHM3, PLPP6, PLPP7, PLPPR4, PMF1, PMF1-BGLAP, PMM1, PMM2, PNRC2, POFUT1, POFUT2, POFUT3, POGLUT1, POGLUT2, POLD3, POLDIP2, POLG2,
POLQ, POLR1C, POLR1F, POLR1H, POLR2D, POLR2E, POLR3B, POLRMT, PON2, POR, POT1, POU3F2, PPARGC1B, PPHLN1, PPIE, PPIH, PPM1D, PPM1E, PPP1CC, PPP1R7, PPP2R3C, PPP3CB, PPP4R2, PPP4R3B, PPP6R2,
PPTC7, PPWD1, PRCC, PRDM4, PRDM5, PREB, PRELID1, PRKCSH, PRKD1, PRKDC, PRMT5, PRMT7, PRPF3, PRPF40A, PRPS1, PRR29, PRRT3, PRSS50, PRTG, PSMA2, PSMA4, PSMC1, PSMC3IP, PSMC5, PSMD1,
PSMD11, PSMD4, PSMD6, PSMG3, PSMG3-AS1, PSMG4, PTAR1, PTCD1, PTENP1, PTPN13, PURA, PURPL, PXDNL, PYCR2, QRICH1, QRSL1, QTRT2, R3HCC1L, RAB11A, RAB1B, RAB21, RAB24, RAB9A, RABAC1, RABGEF1,
RABL3, RACGAP1, RAD1, RAD23B, RAD54L, RAD9B, RALGAPA1, RALGAPB, RANBP10, RANBP2, RANGAP1, RARS2, RASA2, RASSF2, RASSF5, RAVER2, RBBP6, RBBP8NL, RBL1, RBM15B, RBM23, RBM28, RBM34, RBM4, RBM8A,
RBSN, RCAN2, RDH14, REEP5, RERE, REXO1, REXO4, RFC2, RFK, RFT1, RFXANK, RGS5, RHOF, RIBC2, RIMOC1, RING1, RIOK2, RIOX1, RIT1, RLF, RMST, RNASEK, RNASEK-C17orf49, RNF113A, RNF115,
RNF123, RNF141, RNF216, RNF216P1, RNF26, RNF4, ROMO1, RPA2, RPE, RPF1, RPL11, RPL12, RPL13A, RPL13AP5, RPL18A, RPL19, RPL21, RPL21P28, RPL26, RPL29, RPL30, RPL31, RPL34, RPL35, RPL35A,
RPL36, RPL37A, RPL39, RPL41, RPL7A, RPL7L1, RPL8, RPLP0, RPN1, RPP25L, RPP30, RPRD1A, RPRM, RPS15, RPS16, RPS2, RPS27, RPS27L, RPS3, RPS3A, RPS4X, RPS6KB1, RPTOR, RRN3, RRP15,
RRP36, RRP7A, RRP8, RRP9, RRS1, RSAD1, RSPH9, RSRC2, RTL6, RUFY3, RUSF1, RWDD3, SACK1D, SAE1, SAFB, SAMD15, SAP18, SAP30BP, SAR1B, SARNP, SART1, SASS6, SAXO6, SBDS, SBDSP1,
SBF1, SBNO2, SCLT1, SCML2, SCN4B, SCNM1, SCRN2, SCRN3, SDAD1, SDHAF4, SDHAP3, SEC22B, SEC23A, SEC23IP, SEC24C, SEMA4A, SEMA6A, SERTM1, SETX, SEZ6, SF3A3, SF3B2, SF3B3, SF3B5, SFRP2,
SFSWAP, SGO1, SGPL1, SGSM3, SGTA, SH3GL1, SH3GL2, SHLD1, SHPK, SIK3, SIKE1, SIRT1, SIRT2, SKIC8, SKP2, SLAIN1, SLAIN2, SLC12A5, SLC14A2, SLC15A4, SLC25A12, SLC25A16, SLC25A32, SLC25A36, SLC25A51,
SLC29A1, SLC30A6, SLC31A2, SLC33A1, SLC34A2, SLC35A1, SLC35A2, SLC35A3, SLC35G1, SLC36A1, SLC37A4, SLC39A11, SLC50A1, SLC5A6, SLC6A11, SLC71A1, SLC7A5P2, SLC7A6OS, SMAD5, SMARCD1, SMG8, SMIM14, SMIM15, SMPD2, SMPDL3B,
SNAPC3, SNAPIN, SNAR-G1, SNHG11, SNHG12, SNHG32, SNHG5, SNHG6, SNRNP48, SNRPA1, SNRPB2, SNRPE, SNRPF, SNX13, SNX18, SNX19, SNX21, SNX24, SNX4, SNX5, SNX6, SOD1, SP3, SPAG16, SPAG5,
SPAG8, SPAST, SPATA20, SPECC1, SPEF1, SPG7, SPTLC1, SRP68, SRP72, SS18, SSBP1, SSNA1, ST20, ST3GAL3, ST6GAL2, ST7L, STAT2, STEAP2, STMN1, STRADA, STRIP1, STRN, STX18, STXBP2, STYK1,
SUMO2, SUPT3H, SUPT4H1, SURF2, SURF6, SUV39H1, SV2A, SWSAP1, SYNE4, SYNGR2, SYNPO2, SYP, SYPL1, SYTL2, TAB1, TACC3, TACO1, TAF11, TAF1D, TAF4B, TAF8, TARS2, TBC1D14, TBC1D19, TBL3,
TBPL2, TCERG1, TCHP, TCN2, TCP11L1, TCTN2, TDP1, TEDC1, TEFM, TENT5D, TERF1, TERF2, TEX9, TFB1M, TFPT, THADA, THAP5, THAP7, THOC1, THOC2, THSD1P1, THUMPD1, TIA1, TIGAR, TIGD1,
TIMM10B, TIMM17A, TIMM21, TIMM29, TJAP1, TK1, TLE4, TLN1, TMCO6, TMED1, TMED9, TMEM126A, TMEM128, TMEM131, TMEM134, TMEM135, TMEM147, TMEM167B, TMEM179B, TMEM198, TMEM203, TMEM214, TMEM258, TMEM39A, TMEM39B,
TMEM41B, TMEM43, TMEM69, TMF1, TMPRSS12, TNKS2, TOB2, TOM1L1, TOMM22, TOMM40L, TOMM7, TOPBP1, TOR1A, TOR1B, TOX4, TP53, TPD52L1, TPH2, TPK1, TPM1, TPR, TPRA1, TPRKB, TPX2, TRAPPC3,
TRAPPC4, TRAPPC6A, TRIAP1, TRIM25, TRIM59, TRIP4, TRMT2A, TRMT44, TRMT61B, TRPC4AP, TSC1, TSPAN12, TSR2, TSR3, TTC32, TTC33, TTC9B, TTF1, TTLL1, TTTY15, TUBB4B, TUBG2, TUBGCP5, TUFM, TUT4,
TUT7, TVP23B, TXNRD2, TYW1, UBA2, UBA6, UBA6-DT, UBAC2-AS1, UBALD1, UBAP1, UBE2O, UBE2Q2P1, UBE2Z, UBE3C, UBE3D, UBFD1, UBL7, UBOX5, UBR2, UBR3, UBR5, UBR7, UBXN1, UFL1, UGT3A2,
ULBP3, UQCC2, UQCC3, UQCC6, UQCRQ, UROD, USP11, USP15, USP21, USP3, USP44, USPL1, UTP20, UVRAG, VASP, VENTX, VIRMA, VMA12, VPS11, VPS13B, VPS13D, VPS25, VPS28, VPS39, VPS4B,
VPS51, VPS72, VPS8, VTA1, VWA3B, WARS2, WASF2, WASHC2A, WASHC2EP, WBP11, WBP4, WDFY1, WDR24, WDR35, WDR36, WDR48, WDR83, WRNIP1, XAB2, XBP1, XKR4, XPO1, XRN1, XTBD1, YBX3,
YIF1A, YIPF3, YTHDF3, ZAR1, ZBBX, ZBED5, ZBTB21, ZBTB26, ZBTB4, ZBTB40, ZBTB6, ZC3H18, ZC3H3, ZCCHC3, ZCCHC4, ZCCHC9, ZCRB1, ZDHHC12, ZDHHC16, ZDHHC3, ZFAND1, ZFAND3, ZFP42, ZFR2, ZFYVE26,
ZKSCAN4, ZKSCAN7, ZMAT1, ZMAT2, ZMYND8, ZNF141, ZNF160, ZNF17, ZNF182, ZNF184, ZNF197, ZNF207, ZNF211, ZNF214, ZNF226, ZNF227, ZNF230, ZNF25, ZNF271P, ZNF277, ZNF285, ZNF292, ZNF317, ZNF326, ZNF331,
ZNF346, ZNF408, ZNF410, ZNF418, ZNF425, ZNF436-AS1, ZNF451, ZNF462, ZNF507, ZNF513, ZNF552, ZNF559-ZNF177, ZNF565, ZNF569, ZNF573, ZNF584, ZNF585A, ZNF585B, ZNF586, ZNF621, ZNF622, ZNF655, ZNF677, ZNF747, ZNF763,
ZNF764, ZNF767P, ZNF776, ZNF783, ZNF784, ZNF785, ZNF8, ZNF830, ZNF839, ZNF876P, ZNF883, ZNF90, ZNHIT3, ZNHIT6, ZPR1, ZRSR2, ZSCAN30, ZSCAN9, ZSWIM1, ZWINT
